Organism: Caenorhabditis elegans
Source: WormEnrichr library GO Biological Process GeneRIF
Set type: genes linked to the term through PubMed papers that mention both

Genes (25):
unc-13, sma-6, mei-1, unc-18, unc-50, fzy-1, fust-1, zyg-9, swsn-2.2, cul-4, fbf-1, vps-50, ham-3, lin-41, tom-1, nab-1, cas-1, oma-2, elks-1, oma-1, syd-2, cdc-48.2, F47G4.4, sma-10, cdc-48.1

Set: regulation of organelle assembly (GO:1902115)
